Organism: Mus musculus
Source: miEAA, miRTarBase mature

microRNAs (1):
- mmu-miR-149-5p

microRNA set: Pccb
